Organism: Danio rerio
Source: Gene Ontology annotations
Aspect: biological process
Evidence codes: IBA biological aspect of ancestor; IEA electronic annotation; ISS sequence or structural similarity

Genes annotated directly (2):
- dnajc13 (dnaJ homolog subfamily C member 13): involved in, IEA
- dennd10 (DENN domain containing 10): involved in, ISS; IBA

Further genes annotated to more specific terms (2):
msna, msnb

GO term: regulation of early endosome to late endosome transport
Any process that modulates the frequency, rate or extent of early endosome to late endosome transport.
Identifier: GO:2000641
Parent terms: is a regulation of intracellular transport; is a regulation of vesicle-mediated transport
Regulates: regulates early endosome to late endosome transport
Child terms with annotated genes: positive regulation of early endosome to late endosome transport (2)
